Organism: Homo sapiens
Source: miEAA, miRTarBase mature

microRNAs (3):
- hsa-miR-132-3p
- hsa-miR-335-5p
- hsa-miR-9-5p

microRNA set: CDH3
